Organism: Homo sapiens
Source: Enrichr library GeDiPNet 2023
Set type: genes associated with a disease
Resource: http://gedipnet.bicnirrh.res.in/

Genes (125):
- ACOT11 (acyl-CoA thioesterase 11)
- ACVR1 (activin A receptor type 1)
- AKAP6 (A-kinase anchoring protein 6)
- AKT3 (AKT serine/threonine kinase 3)
- ALK (ALK receptor tyrosine kinase)
- APC (APC regulator of Wnt signaling pathway)
- APOD (apolipoprotein D)
- ATM (ATM serine/threonine kinase)
- ATP1B2 (ATPase Na+/K+ transporting subunit beta 2)
- ATR (ATR checkpoint kinase)
- ATRX (ATRX chromatin remodeler)
- BMI1 (BMI1 proto-oncogene, polycomb ring finger)
- BRAF (B-Raf proto-oncogene, serine/threonine kinase)
- BRCA2 (BRCA2 DNA repair associated)
- C11orf65 (chromosome 11 open reading frame 65)
- C2orf80 (chromosome 2 open reading frame 80)
- CAT (catalase)
- CCDC26 (CCDC26 long non-coding RNA)
- CCR4 (C-C motif chemokine receptor 4)
- CDKN2A (cyclin dependent kinase inhibitor 2A)
- CDKN2B (cyclin dependent kinase inhibitor 2B)
- CDKN2B-AS1 (CDKN2B and CDKN2A antisense cis and trans regulatory RNA 1)
- CDKN2C (cyclin dependent kinase inhibitor 2C)
- CHEK2 (checkpoint kinase 2)
- CHI3L1 (chitinase 3 like 1)
- CIC (capicua transcriptional repressor)
- CLCN2 (chloride voltage-gated channel 2)
- CLCN3 (Cl-/H+ antiporter 3)
- CLCN5 (Cl-/H+ antiporter 5)
- DBT (dihydrolipoamide branched chain transacylase E2)
- DMBT1 (deleted in malignant brain tumors 1)
- DMXL1 (Dmx like 1)
- EGFR (epidermal growth factor receptor)
- ERBB2 (erb-b2 receptor tyrosine kinase 2)
- ETFA (electron transfer flavoprotein subunit alpha)
- FAM107A (family with sequence similarity 107 member A)
- FBXW7 (F-box and WD repeat domain containing 7)
- FGF2 (fibroblast growth factor 2)
- FGFR1 (fibroblast growth factor receptor 1)
- FTH1 (ferritin heavy chain 1)
- FUBP1 (far upstream element binding protein 1)
- GDNF (glial cell derived neurotrophic factor)
- GLI3 (GLI family zinc finger 3)
- GOLGA3 (golgin A3)
- GSTP1 (glutathione S-transferase pi 1)
- H3-3A (H3.3 histone A)
- H3C2 (H3 clustered histone 2)
- HEATR3 (HEAT repeat containing 3)
- HLA-A (major histocompatibility complex, class I, A)
- HLA-B (major histocompatibility complex, class I, B)
- HLA-C (major histocompatibility complex, class I, C)
- HMGN5 (high mobility group nucleosome binding domain 5)
- HRAS (HRas proto-oncogene, GTPase)
- IDH1 (isocitrate dehydrogenase (NADP(+)) 1)
- IL12A (interleukin 12A)
- IL12B (interleukin 12B)
- KIF26B (kinesin family member 26B)
- KLF6 (KLF transcription factor 6)
- LMF1 (lipase maturation factor 1)
- LRIG1 (leucine rich repeats and immunoglobulin like domains 1)
- LRP5 (LDL receptor related protein 5)
- LRRC31 (leucine rich repeat containing 31)
- MAML2 (mastermind like transcriptional coactivator 2)
- MDK (midkine)
- MDM2 (MDM2 proto-oncogene)
- MDM4 (MDM4 regulator of p53)
- MGMT (O-6-methylguanine-DNA methyltransferase)
- MIR4300HG (MIR4300 host gene)
- MSH2 (mutS homolog 2)
- MYB (MYB proto-oncogene, transcription factor)
- MYBL1 (MYB proto-oncogene like 1)
- MYLK (myosin light chain kinase)
- NBN (nibrin)
- NF1 (neurofibromin 1)
- NTRK1 (neurotrophic receptor tyrosine kinase 1)
- NTRK2 (neurotrophic receptor tyrosine kinase 2)
- NTRK3 (neurotrophic receptor tyrosine kinase 3)
- PHLDB1 (pleckstrin homology like domain family B member 1)
- PIK3CA (phosphatidylinositol-4,5-bisphosphate 3-kinase catalytic subunit alpha)
- PIK3R1 (phosphoinositide-3-kinase regulatory subunit 1)
- PLK1 (polo like kinase 1)
- PMS2 (PMS1 homolog 2, mismatch repair system component)
- POLR2A (RNA polymerase II subunit A)
- POLR3B (RNA polymerase III subunit B)
- POT1 (protection of telomeres 1)
- PPM1D (protein phosphatase, Mg2+/Mn2+ dependent 1D)
- PSD3 (pleckstrin and Sec7 domain containing 3)
- PTEN (phosphatase and tensin homolog)
- PTGS2 (prostaglandin-endoperoxide synthase 2)
- QKI (QKI, KH domain containing RNA binding)
- RAB27A (RAB27A, member RAS oncogene family)
- RAF1 (Raf-1 proto-oncogene, serine/threonine kinase)
- RAVER2 (ribonucleoprotein, PTB binding 2)
- RHBDF1 (rhomboid 5 homolog 1)
- RNU6-1318P (RNA, U6 small nuclear 1318, pseudogene)
- ROS1 (ROS proto-oncogene 1, receptor tyrosine kinase)
- RTEL1 (regulator of telomere elongation helicase 1)
- RTEL1-TNFRSF6B (RTEL1-TNFRSF6B readthrough (NMD candidate))
- SHANK2 (SH3 and multiple ankyrin repeat domains 2)
- SLC16A8 (solute carrier family 16 member 8)
- SLC25A24 (solute carrier family 25 member 24)
- SLC35A3 (solute carrier family 35 member A3)
- SLC5A5 (solute carrier family 5 member 5)
- SMYD3 (SET and MYND domain containing 3)
- SOD1 (superoxide dismutase 1)
- SPP1 (secreted phosphoprotein 1)
- STAG2 (STAG2 cohesin complex component)
- STK38L (serine/threonine kinase 38 like)
- STMN1 (stathmin 1)
- STN1 (STN1 subunit of CST complex)
- SUZ12 (SUZ12 polycomb repressive complex 2 subunit)
- TERT (telomerase reverse transcriptase)
- TFRC (transferrin receptor)
- TNF (tumor necrosis factor)
- TNFSF10 (TNF superfamily member 10)
- TOP2A (DNA topoisomerase II alpha)
- TP53 (tumor protein p53)
- TRAF5 (TNF receptor associated factor 5)
- TREH (trehalase)
- TRIM29 (tripartite motif containing 29)
- VTI1A (vesicle transport through interaction with t-SNAREs 1A)
- XAF1 (XIAP associated factor 1)
- XBP1 (X-box binding protein 1)
- XRCC1 (X-ray repair cross complementing 1)
- ZBTB16 (zinc finger and BTB domain containing 16)

Gene list: Glioma
